Relations of Homo sapiens TBXA2R in curated interaction databases, through Pathway Commons

TBXA2R interacts with AAMP (BioGRID) [PMID 21172430]; ADIPOR1 (IntAct/BioGRID) [PMID 32296183]; AR (BIND) [PMID 16137620]; ARL6IP6 (IntAct/BioGRID) [PMID 32296183]; ARRB2 (BioGRID) [PMID 16956790]; ATF2 (BIND) [PMID 15546613]; BLVRA (BIND) [PMID 16137620]; BMPR1A (BioGRID) [PMID 33961781]; C5orf46 (IntAct/BioGRID) [PMID 32296183]; CANX (IntAct) [PMID 17644091]; CARM1 (BIND) [PMID 16137620]; CDC6 (BIND) [PMID 16109380]; CLDN11 (BIND) [PMID 15924147]; CREBBP (BIND) [PMID 15829968]; CTNNB1 (BIND) [PMID 15829968]; E2F4 (BIND) [PMID 11799067, 15525513, 15782160]; EMP1 (IntAct/BioGRID) [PMID 32296183]; EP300 (BIND) [PMID 16137620]; FGFR1 (BioGRID) [PMID 33961781]; GHRL (BioGRID) [PMID 18573679]; GJB2 (IntAct/BioGRID) [PMID 32296183]; GLMN (BioGRID) [PMID 33961781]; GNA11 (BioGRID/HPRD) [PMID 9152406, 12193606, 23493750]; GNA12 (BioGRID/HPRD) [PMID 8290554]; GNA13 (BioGRID/HPRD) [PMID 8290554, 10318854, 10488151, 12399457, 15782186].
TBXA2R interacts with GNAI2 (BioGRID) [PMID 15782186]; GNAQ (BioGRID/HPRD) [PMID 9152406, 10318854, 12399457, 12726995, 15134434, 15782186 and 3 more]; GNAS (BioGRID) [PMID 15782186]; GNB1 (BioGRID) [PMID 12399457, 15782186]; GNG2 (BioGRID) [PMID 15782186]; GPRASP1 (BIND/IntAct/BioGRID) [PMID 15086532]; GRK5 (BioGRID/HPRD) [PMID 11504827]; GRK6 (BioGRID/HPRD) [PMID 11504827]; HMGA1 (BIND) [PMID 15924147]; JUN (BIND) [PMID 15546613]; KAT5 (BIND) [PMID 15829968]; KCNMA1 (IntAct/DIP/BioGRID) [PMID 20959415, 23255603]; KCNMB1 (BioGRID) [PMID 23255603]; KIDINS220 (BioGRID) [PMID 33961781]; LRRC10 (BioGRID) [PMID 33961781]; MBD3 (BIND) [PMID 14633992]; MBOAT7 (BioGRID) [PMID 33961781]; MCM5 (BIND) [PMID 16109380]; MECP2 (BIND) [PMID 14633992]; MED1 (BIND) [PMID 16137620]; MFSD5 (IntAct/BioGRID) [PMID 32296183]; MS4A13 (IntAct/BioGRID) [PMID 32296183]; NCOA1 (BIND) [PMID 16137620]; NCOA2 (BIND) [PMID 16137620]; NCOA3 (BIND) [PMID 16137620].
TBXA2R interacts with NDFIP2 (BioGRID) [PMID 33961781]; NME2 (BioGRID/HPRD) [PMID 14976202]; NOX1 (IntAct/BioGRID) [PMID 32296183]; ORC1 (BIND) [PMID 16109380]; ORC2 (BIND) [PMID 15910003, 16109380]; ORC4 (BIND) [PMID 16109380]; PDXDC2P (BioGRID) [PMID 33961781]; PLCB2 (BioGRID) [PMID 21940795]; POLR2A (BIND) [PMID 15899964]; PRDX4 (IntAct/BioGRID) [PMID 17644091]; PRKCA (BioGRID) [PMID 11504827, 12370102]; PSMA7 (BioGRID) [PMID 17202780, 17499743]; PSME3 (BioGRID) [PMID 17202780, 17499743]; PTGIR (BioGRID) [PMID 15471868, 20522800, 23493750]; PTPRD (BioGRID) [PMID 33961781]; RAB11A (BioGRID/HPRD) [PMID 15134434, 16126723]; RACK1 (BioGRID) [PMID 18088317]; RAF1 (BioGRID/HPRD) [PMID 16413928]; RBL2 (BIND) [PMID 15525513]; RETREG3 (BioGRID) [PMID 33961781]; RPGRIP1L (BioGRID) [PMID 19464661]; RUVBL1 (BIND) [PMID 15829968]; SC5D (BioGRID) [PMID 33961781]; SERPINB13 (BIND) [PMID 15829968]; SIDT2 (BioGRID) [PMID 33961781].
TBXA2R interacts with SIVA1 (BioGRID) [PMID 22343716]; SLC19A2 (BioGRID) [PMID 33961781]; SLC25A24 (BioGRID) [PMID 33961781]; SLC27A3 (BioGRID) [PMID 33961781]; SLC35B4 (IntAct/BioGRID) [PMID 32296183]; SLC41A1 (IntAct/BioGRID) [PMID 32296183]; SLC4A2 (BioGRID) [PMID 33961781]; SP1 (BIND) [PMID 15838506]; TAF1 (BIND) [PMID 15899964, 15988478]; TBP (BIND) [PMID 16137620]; TM4SF4 (IntAct/BioGRID) [PMID 32296183]; TMEM186 (BioGRID) [PMID 33961781]; TP53 (BIND) [PMID 16009130]; TP73 (BIND) [PMID 15893728]; UPK3BL1 (BioGRID) [PMID 33961781]; VRK2 (IntAct/BioGRID) [PMID 32296183]; WDR36 (BioGRID) [PMID 21940795]; XRCC5 (BIND) [PMID 15910003]; YWHAZ (BioGRID/HPRD) [PMID 16413928]; ZDHHC15 (IntAct/BioGRID) [PMID 32296183]; ZDHHC17 (BioGRID) [PMID 33961781].